Organism: Homo sapiens
Source: ChEA3 tissue library, lymphatic
Content: genes co-expressed with the factor in samples of this tissue

Co-expressed genes (300):
RNF169, ARFGEF1, CEP350, KDM5A, NSD1, BIRC6, ALMS1, USP34, FRYL, DOP1A, CHD6, ICE1, ZNF148, NUFIP2, BRWD1, CEP97, SCAF11, VPS13C, RANBP2, RIF1, MED13, DMXL1, ZNF124, ERBIN, DICER1,
TRIP11, VPS13D, ZBTB37, ZNF510, JMJD1C, VPS13B, CHD9, ZNF644, MDN1, SP3, XPO4, ASH1L, CHD8, UBR5, CTD-2245F17.3, TASOR, TRIP12, ANKRD17, PBRM1, ATP11B, ATR, ZNF407, RALGAPA1, NAA25, H1-4,
RICTOR, PHIP, BPTF, POU2F1, MAN1A2, TNKS2, UBXN7, LNPEP, AHCTF1, AGO3, WAPL, ZNF254, ZNF678, SCAF8, VCPIP1, GDAP2, ASXL2, PHF3, XRN1, ZNF91, MYCBP2, INTS2, PCM1, ICE2, SMG1,
NIPBL, CNOT1, SETX, AKAP9, ANAPC1, TLK2, PHC3, MYO9A, ARID2, ZNF264, BBX, SMCHD1, DDX6, RIMBP3C, SP1, TUT7, ITCH, KLHL24, SECISBP2L, NIN, CEP295, BRWD3, ZNF708, ZNF141, PDS5A,
APC, TAS2R3, DOCK11, PIK3C3, MTR, ATP7A, ZNF776, ZNF616, FRK, MLH3, PPP6R3, SMAD4, RP11-274B21.1, PDS5B, TAS2R30, MAN2A1, USP37, DENND4A, ZNF623, NF1, ATP9B, ZNF8, RALGAPB, ZNF440, ARHGAP5,
ZNF737, ACAP2, USF3, USP24, TNRC6B, SETD2, TPR, SPG11, PTAR1, TMEM14EP, CDK13, PIKFYVE, UBR1, RP11-568G11.4, ZNF621, ZNF670-ZNF695, CPLANE1, SLF2, ZBTB41, CLASP2, UGGT1, DCAF16, KANSL1, CACUL1, REST,
ELK4, KIDINS220, CYB5R5, ZC3H11D, ZBTB44, HECTD1, SCAND3P1, MACF1, KANSL1L, BRD10, ERVW-1, TCF20, PHF20L1, RSF1, AP4E1, ZNF268, CSNK1G3, ZNF805, NOPCHAP1, PCDHA4, GSK3B, UTY, ZNF493, ZNF43, VWA8,
ZNF780A, CLN5, HEATR1, RP11-477E3.2, RPAP2, ITPR2, FAM135A, ZSCAN12, PLCG2, TIGD1, FBXW7, SFT2D2, ZNF626, TBC1D5, NBAS, CARF, ERCC6L2, INO80, MTND5P5, DIP2B, SMAD2, TULP4, RC3H1, ACVR2B, CHD2,
SACS, ATM, UTP20, STAG1, ZNF780B, CCDC7, CPSF2, AC026348.1, CAND1, DHX36, BOD1L1, PRR14L, MBD5, SLC30A7, GOLGA3, ZNF253, PDE12, LCLAT1, GTF2A1, SNX13, TOP2B, MCM9, MAB21L3, STAG2, RP11-39E3.4,
STAM2, SMCR8, AL023806.1, NUP205, DNM1P47, ZNF675, NUP153, FBXL4, CDK12, MED13L, ATP10B, KMT2C, ZNF37A, ZC3H11A, ZNF557, MIPOL1, TTC3, ZNF585B, ESCO1, AC104058.1, RBM15, RP11-627K11.3, CCDC125, UBE3A, HMGN1P8,
TMEM182, NEU3, LCOR, RBM27, LEMD3, WDPCP, ZDHHC2, RP11-201O14.1, PIK3CA, ARID1B, PSME4, ZNF714, RP11-484L7.2, BRCA2, CNTRL, ZNF518B, ACOT11, INTU, MTAP, WASHC4, RP11-608O8.2, FAM241A, HELB, RP11-313J2.1, HERC1,
TUT4, AFF4, KIAA1143, RESF1, CSPP1, ZNF800, USP9X, ZNF551, ZNF236, TET2, CHD1, BLTP1, PANK3, RBM12B, RBM33, MIB1, CDKL5, RP11-144O23.22, TASOR2, MYLK3, ATG2B, VPS8, SLC4A7, ZNF782, TRDMT1

Transcription factor: MGA (MAX dimerization protein MGA)
